Organism: Homo sapiens
Source: Harmonizome
Disease-gene interactions from manually curated literature

## Joubert Syndrome 9
Genes: CC2D2A

## Dystonia 13, Torsion
Genes: DYT13

## Argininosuccinic Aciduria
An amino acid metabolic disorder that involves the accumulation of argininosuccinic acid (ASA) in the blood and urine. (Human Disease Ontology, DOID_14755)
Genes: ASL

## Acro-Osteolysis
Dissolution or degeneration of bone tissue of the phalanges of the hand. (Human Phenotype Ontology, HP_0009771)
Genes: ZMPSTE24

## Retinitis Pigmentosa 32
Genes: CLCC1

## Hyperoxia
elevated concentration of O2 in the blood, alveoli or other tissues resulting in the increased pressure of this component of body gases (Mammalian Phenotype Ontology, MP_0002319)
Genes: CYP1A1, AHR, TNFRSF1A

## Cyclic neutropenia
Genes: ELANE

## Diaphragmatic Hernia 3
Genes: ZFPM2

## Intestinal Polyps
A discrete abnormal tissue mass that protrudes into the lumen of the intestine and is attached to the intestinal wall either by a stalk, pedunculus, or a broad base. (Human Phenotype Ontology, HP_0005266)
Genes: APC, JUN, PTGS2, PTGS1, CCND1, CYP1A2

## Ossification, Heterotopic
Genes: GNAS, CBFB

## Water Intoxication
Genes: OXT, UTS2

## Megalencephaly
Enlargement of all or parts of the cerebral hemispheres. (Human Phenotype Ontology, HP_0001355)
Genes: CHD8

## Azoospermia, Nonobstructive
Genes: SLC26A8

## Microvascular Angina
Genes: MTHFR

## Anovulation
Genes: NR5A2

## Pleurisy
A pleural disease that is characterized by inflammation of the pleura, the lining of the pleural cavity surrounding the lungs. (Human Disease Ontology, DOID_10247)
Genes: IL1B, IL10, TNF, ICAM1, IL6, SELP

## Port-Wine Stain
A congenital vascular malformation consisting of superficial and deep dilated capillaries in the skin which produce a reddish to purplish discolouration of the skin. (Human Phenotype Ontology, HP_0001052)
Genes: RASA1, GNAQ

## Glutaric aciduria 1
Genes: GCDH

## ATR-X syndrome
Genes: ATRX

## Lipomatosis
Genes: PTEN

## Acromegaly
A disease of metabolism that has_material_basis_in excessive growth hormone production which results_in enlargement located_in limb. (Human Disease Ontology, DOID_2449)
Genes: IGF1, GH1, GNAS

## COGNITIVE FUNCTION 1, SOCIAL
Genes: CGF1

## Exudative vitreoretinopathy 1
Genes: FZD4

## Osteonecrosis
Death of a bone or part of a bone, either atraumatic or posttraumatic. (Experimental Factor Ontology, EFO_0004259)
Genes: MMP2

## Fibromatosis, Gingival, 4
Genes: GINGF4

## Bare lymphocyte syndrome 2
Genes: RFX5, CIITA, RFXAP, RFXANK

## Colonic Polyps
abnormal tissue masses that protrude into the lumen of the colon and are tethered to the wall of the colon (Mammalian Phenotype Ontology, MP_0003269)
Genes: TRPM7, ILK, ALOX5

## Microphthalmos
Genes: ERCC6, STRA6, PRSS56, PITX3, HMX1

## Schistosomiasis
A parasitic helminthiasis infectious disease that involves infection of the intestine, urinary tract, skin, liver and spleen caused by multiple species of the trematode fluke of the genus Schistosoma. The symptoms include fever, chills, nausea, abdominal pain, diarrhea, malaise, myalgia, liver and spleen enlargement, rash and hematuria. (Human Disease Ontology, DOID_1395)
Genes: TIMP3, PRDX1, RASSF1

## Torsion dystonia 7
Genes: DYT7


Collection: CTD Gene-Disease Associations
